# corticoid layer of TuStr

Organism: Mus musculus
Source: Enrichr library Allen Brain Atlas
Set type: genes expressed above or below the brain average in a brain structure
Resource: http://www.brain-map.org/

Up-regulated or higher (301):
Abcb9, Ablim2, Acvr2b, Acy1, Adamts13, Adcy4, Adcy5, Adora2a, Aif1l, Anapc13, Ankmy2, Ankrd60, Apol6, Arg2, Arhgap10, Arl13b, Aurkb, B3gnt2, Bcr, Btg3, C12ORF50, C15ORF52, Cacna1h, Cacna2d3, Calr3,
Cbr3, Cckar, Ccm2, Ccnb1, Ccrl2, Cd19, Cdc42ep3, Cdhr3, Cdk19, Cdo1, Chmp1b, Chn2, Chrm4, Ciz1, Clhc1, Clip4, Cnfn, Cog8, Col5a2, Cox15, Cry2, Cryba1, Crybg3, Ctu1, Cyld,
CYP3A7, D5Ertd579e, Dcbld1, Ddx5, Degs2, Dek, Dgkb, Dgki, Dhcr7, Dhrs4, Dlx6, Dmrt1, Dnajb11, Dnmbp, Dolpp1, Drd1, Drd2, Dyrk1b, Ears2, Ebf4, Ecsit, Eefsec, Efhc1, Efhc2, Egln2,
Egr4, Eif4a3, Erlin1, F2, Fance, Fastkd5, Fbxo48, Fbxo8, Filip1, Fis1, Flrt3, Foxl1, Garin1b, Gbp7, Gcnt3, Gnal, Gnb5, Gng7, Gnrh1, Gp9, Gpr142, Gpr149, Gpr26, Gpr6, Gpr83,
Gpr88, Gprin3, Grap2, Gsg1l, Gtf2h1, Gucy1a1, H1f3, Hand1, Hfm1, Hhipl1, Hltf, Hsd3b1, Hsd3b7, Hsf2bp, Htr1b, Htr2a, Htr4, Htr5a, Iapp, Id4, Ifnar1, Il1rl2, Il20, Immp2l, Inf2,
Ints7, Irak3, Isl1, Itga5, Itgb8, Ivns1abp, Kazn, Kcna5, Kcnip2, Kcnj2, Kcnk2, KIAA1462, Kif18a, Klhl36, Kprp, Lingo3, Lmo1, Lpl, Lrrk2, Lrrtm3, Ltbr, Mageb16, Mchr1, Mep1a, Mepe,
MGC50722, Mn1, Myo1b, Nab2, Nanos1, Necab2, Neu4, Ngef, Nphp1, Nr0b1, Nr2c2ap, Nrg2, Nts, Nup93, Or2b11, OR5J2, Osbpl8, Otof, Oxsm, Padi4, Pard3, Pbld1, Pcdha6, Pcdhga7, PCDHGB3,
Pcp4, Pde10a, Pde6a, Pde7b, Pde8b, Peli1, Penk, Phactr1, Pik3c2b, Pitpnm2, Plac1, Plekha5, Pnpla1, Polr3d, Pou3f4, Ppp1ca, Ppp1r2, Ppp1r7, Ppp1r9a, Ppp2r2a, Ppp4r1, Prkar2b, Prkcb, Prss46, Psapl1,
Pttg1ip, Rarb, Rasd2, Rasgrp2, Rem2, Rgs20, Rgs9, Rhebl1, Ric8b, Rnase4, Rnasel, Rnpepl1, Robo1, Romo1, Rps6ka5, Rps6kl1, Rrad, Rragd, Rtp2, Rwdd2b, Rxrg, Sbno2, Sele, Sema5b, Serpina9,
Sertad4, Sh2b2, Sh2d5, Sh3rf2, Shq1, Slc22a1, Slc22a3, Slc26a5, Slc41a1, Slc4a11, Slc4a4, Slpi, Smad4, Smg5, Smpd3, Smyd3, Smyd5, Snip1, Snx20, Snx25, Spata13, Spats1, Speg, Spry2, Spryd4,
Ssh2, Stil, Strn, Stx11, Sun2, Sytl5, Tac1, Tacr1, Taf4, Tbc1d23, Tbc1d30, Tbc1d8, Tcf15, Tcf21, Tiam1, Tmem213, Tmem88, Tmod1, Tmtc1, Tnni1, Tnnt1, Tns4, Tomm70a, Traip, Trip6,
Trps1, Ttc29, Txndc8, UGT2B10, Usp28, Ust, Vldlr, Vrk2, Vwa5a, Wdhd1, Wdpcp, Wfs1, Wnk4, Wnt2, Ybx1, Zbed3, Zbtb8os, Zfp516, Zfp593, Zfp598, Zfp770, Zfyve28, ZNF502, Znrf1, Znrf2,
Zswim6

Down-regulated or lower (300):
Aatk, Abhd8, Acad9, Acadl, Adamts2, Adamts1, Adamtsl2, Adipor2, Adprh, Agpat4, Aifm3, Akr7a5, Aldh7a1, Alg2, Ankrd13d, Ankrd24, Anln, Ano10, Ate1, Atp8a2, Auh, Bach2, Bcap31, Bcat1, Bend6,
Best1, Boc, Bola1, C11ORF74, C1ORF115, C1ORF228, C2ORF61, C2ORF72, C9ORF64, Cacna1g, Calb2, Capns1, Caskin1, Casp9, Cast, Cat, Ccdc138, Ccdc42, Ccdc82, Cct8, Cd63, Cd81, Cd82, Cd83, Cdh22,
Cldn17, Clk3, Cmtm4, Cngb3, Cnmd, Cnr2, Col4a1, Col8a1, Crbn, Crls1, Csf1, Ctps1, Cys1, Ddx31, Des, Dip2a, Dnajc6, Dstn, Dtx1, Dync2h1, Ebf2, Efna5, Egflam, Emb, Eml2,
Emx1, Enkur, Ephb3, Eppin, Fam149a, Fasn, Fbxl17, Fgf13, Fgf21, Fgf23, Flnb, Fmnl3, Frmpd2, Fxyd5, Fxyd7, Fzd2, Fzr1, G6pc3, Gabrp, Gabrq, Gga3, Gjb6, Glb1, Gnas, Gp2,
Gpr179, Gria4, Grik1, Gtf2a1, Gyg1, Hdac6, Hdac7, Hectd2, Hes3, Hes7, Hjurp, Hoxd13, Hsf4, Hspd1, Htra2, Ifi35, Ifnk, Ift81, Igfbp5, Insig1, Ipo5, Iqcj, Iqsec1, Itih3, Itsn1,
Jag2, Jak1, Jam3, Khdrbs2, Kif5a, Klhdc10, Klhl34, Kndc1, Krt82, Lamtor2, Laptm4a, Lepr, Limk1, Lmo4, Lmtk3, Lsamp, Ly6e, Ly75, Mapk11, Marchf11, Marchf8, Marco, Mast1, Mgmt, Minar1,
Mipol1, Mmaa, Mocs3, Msl1, Msn, Mtss2, Myof, Nap1l3, Nap1l4, Nars1, Ncald, Nckipsd, Ncoa7, Ndufc1, Nkd1, Nol10, Npas1, Npdc1, Nprl3, Nsun6, Nubp2, Nudcd1, Oat, Odf2, Or11h6,
Or51s1, Or56a4, OR7A17, Orc3, P4hb, Pals1, Pcbp4, Pcdh19, Pcdhgc4, Pdcd2, Pea15a, Pepd, Pex5l, Phf20, Phldb2, Phlpp2, Pkn3, Pla2g12a, Pla2g7, Pnck, Pnma3, Podxl2, Polr2a, Prdm5, Prdx1,
Prkar2a, Prodh2, Prom2, Prox1, Prr9, Psmc1, Pstpip1, Pygb, Rab38, Rabac1, Rere, Resp18, Rhbdd1, Rimklb, Ring1, Rlim, Rpl37a, Rps10, Rps15a, Rps17, Rps8, RSPH3, Rwdd2a, Sall4, Scarb2,
Scg3, Scml4, Scn7a, Scnm1, Sec24d, Selenop, Sema4g, Septin2, SERPINA3, Serpinb12, Sh2d3c, Ska1, Slc1a6, Slc22a4, Slc2a8, Slc35e3, Sat2, Slc6a9, Slc7a13, Slc7a5, Slit2, Smoc1, Sox17, Spag8, Spns2,
Sqle, Stam, Stmn2, Taf1, TAZ, Tbkbp1, Tbx22, Me1, Tead1, Terf2, Tfam, Tgfb1, Them4, Thsd4, Tmem145, Tonsl, Tsc22d3, Tsen2, Tspan6, Ttc12, Ttc38, Ttc4, Ttll5, Ttll9, Tubb2b,
Tubd1, Tulp4, Tyw2, Uba2, Ube2j1, Ubqln3, Ubr4, Ulbp1, Uqcr11, Usp25, Usp53, Vit, Wdr77, Wnt9a, Wsb1, Xbp1, Xkr9, Xrra1, Ywhaq, Zbtb4, Zbtb42, Zfp512, Zic4, Zmat2, ZNF398
